Organism: Aspergillus nidulans FGSC A4
Source: Gene Ontology annotations
Aspect: biological process
Evidence codes: IEA electronic annotation

Genes annotated directly (1):
- ANIA_07554 (oxidative DNA demethylase): involved in, IEA

Further genes annotated to more specific terms (77):
- ssdA (mRNA-binding translational repressor SSD1)
- rpt1 (proteasome regulatory particle base subunit RPT1)
- ANIA_04875 (RMD1 family protein)
- ANIA_09338 (RidA family protein)
- cpcB (guanine nucleotide-binding protein subunit beta)
- ANIA_00974 (uncharacterized protein)
- ANIA_05668 (metal homeostatis BSD2 family protein)
- ANIA_01982 (WD40 repeat domain-containing protein)
- ANIA_10551 (Elongator subunit IKI3)
- ANIA_11102 (ubiquitin-specific protease UBP6)
- ANIA_06864 (translation initiation factor eIF2B subunit delta)
- ANIA_04085 (protein phosphatase 2A structural subunit TPD3)
- creD
- ANIA_01013 (ribosomal 60S subunit protein L5)
- ANIA_04015 (Eukaryotic translation initiation factor eIF-5A)
- ANIA_06067 (translation initiation factor eIF5)
- ANIA_01445 (protein-histidine N-methyltransferase)
- ANIA_04965 (CCR4-NOT core subunit CDC39)
- gisB (putative zinc knuckle nucleic acid binding protein)
- ANIA_02751 (protein pat1)
- ANIA_10337 (proteasome regulatory particle lid subunit RPN3)
- ANIA_00814 (protein cdc20)
- ANIA_07321 (protein hriA)
- ded1
- AN3055
- ANIA_03413 (40S ribosomal protein uS5)
- ANIA_06599 (post-initiation translation factor DPC29)
- ANIA_02180 (protein xprF)
- ANIA_05906 (putative U-box domain protein)
- ANIA_08404 (YbhB/YbcL family Raf kinase inhibitor-like protein)
- ANIA_10138 (dual specificity protein phosphatase family protein)
- ANIA_01521 (DNA-directed RNA polymerase II subunit RPB7)
- ANIA_10734 (putative translational activator)
- ANIA_10173 (uncharacterized protein)
- cpcC (serine/threonine-protein kinase gcn2)
- ANIA_04255 (hexokinase hxkC)
- ANIA_04125 (RidA family protein)
- ANIA_00167 (translation initiation factor eIF2B subunit alpha)
- ANIA_06179 (NEDD8 family protein RUB1)
- ANIA_10722 (ubiquitin-specific protease UBP2)
- rmt2 (protein-arginine N5-methyltransferase)
- ANIA_09469 (mitochondrial 54S ribosomal protein YmL23)
- dcn1
- ANIA_05111 (putative zinc knuckle domain protein (Byr3))
- phb1 (prohibitin subunit PHB1)
- ANIA_06228 (uncharacterized protein)
- ANIA_02965 (protein cdhA)
- ANIA_01288 (La domain family)
- ANIA_06843 (mitochondrial 54S ribosomal protein YmL6)
- ANIA_07450 (putative mitochondrial respiratory complex I chaperone (Cia84))
- apyA
- ANIA_06651 (putative mRNA-nucleus export ATPase (Elf1))
- ANIA_00625 (rRNA (cytosine-C5-)-methyltransferase RCM1)
- rpl16a (ribosomal 60S subunit protein L16)
- ANIA_00906 (karyopherin beta)
- ANIA_01344 (translation initiation factor eIF2B subunit beta)
- ANIA_06915 (bifunctional C97 family peptidase/thioredoxin family protein)
- guf1
- ANIA_02861 (F-box/WD repeat-containing protein)
- ANIA_04315 (putative AAA family ATPase GCN20)
- skpA (SCF ubiquitin ligase subunit skpA)
- hcr1
- ANIA_02294 (Elongator subunit ELP3)
- ANIA_09123 (RidA family protein)
- dhh1 (DExD/H-box ATP-dependent RNA helicase DHH1)
- ANIA_08225 (mitochondrial 54S ribosomal protein MRPL1)
- ANIA_00819 (putative BAP31 domain protein)
- ANIA_08173 (IMPACT family protein)
- bcp1
- ANIA_10459 (translation initiation factor eIF2B catalytic subunit epsilon)
- ANIA_10020 (proteasome regulatory particle base subunit RPN1)
- creC
- ANIA_01700 (proteasome regulatory particle base subunit RPN2)
- ANIA_05717 (nuclear import receptor PSE1)
- ANIA_00505 (putative nonsense-mediated mRNA decay protein Upf3)
- ANIA_02213 (proteasome regulatory particle base subunit RPT2)
- hulA

GO term: regulation of protein metabolic process
Any process that modulates the frequency, rate or extent of the chemical reactions and pathways involving a protein.
Identifier: GO:0051246
Synonyms: regulation of protein metabolism
Parent terms: is a regulation of macromolecule metabolic process; is a regulation of primary metabolic process
Regulates: regulates protein metabolic process
Child terms with annotated genes: regulation of translation (49); regulation of proteolysis (6); regulation of protein modification process (7); regulation of protein catabolic process (17); positive regulation of protein metabolic process (27); negative regulation of protein metabolic process (22)
